Organism: Mus musculus
Source: miEAA, GO Annotations indirect mature

microRNAs (30):
mmu-miR-876-5p, mmu-miR-149-5p, mmu-miR-3105-5p, mmu-miR-214-3p, mmu-miR-1928, mmu-miR-363-5p, mmu-miR-204-5p, mmu-miR-665-3p, mmu-miR-211-5p, mmu-miR-199a-5p, mmu-miR-26a-5p, mmu-miR-3473c, mmu-miR-759, mmu-miR-210-3p, mmu-miR-883a-3p, mmu-miR-883b-3p, mmu-miR-3082-5p, mmu-miR-684, mmu-miR-3089-5p, mmu-miR-1199-5p, mmu-miR-532-5p, mmu-miR-425-5p, mmu-miR-804, mmu-miR-222-3p, mmu-miR-375-3p,
mmu-miR-1195, mmu-miR-139-5p, mmu-miR-5135, mmu-miR-221-3p, mmu-miR-335-3p

microRNA set: negative regulation of defense response to virus (GO:0050687)
